Organism: Homo sapiens
Source: Enrichr library BioPlex 2017
Set type: proteins that physically interact with the named protein or belong to its complex
Resource: http://bioplex.hms.harvard.edu/

Genes (12):
MRPS30, MRPL4, MRPL39, MRPL37, MRPL41, MRPL47, MRPL50, MRPL35, MRPL10, MRPL12, RPS8, MRPL42

Gene list: MRPL49
